PICALM
Homo sapiens, miEAA, miRTarBase mature

microRNAs (20):
hsa-miR-1-3p, hsa-miR-1184, hsa-miR-1205, hsa-miR-124-3p, hsa-miR-155-5p, hsa-miR-17-3p, hsa-miR-205-5p, hsa-miR-30a-5p, hsa-miR-30b-5p, hsa-miR-30c-5p, hsa-miR-30d-5p, hsa-miR-30e-5p, hsa-miR-3121-3p, hsa-miR-3158-5p, hsa-miR-3163, hsa-miR-4760-3p, hsa-miR-5007-3p, hsa-miR-510-3p, hsa-miR-889-3p, hsa-miR-98-5p
